Gene list: Fragile Skeleton MP:0000061
Species: Mus musculus
Database: Enrichr library MGI Mammalian Phenotype Level 4 2024
Set type: genes associated with a phenotype
Resource: http://www.informatics.jax.org/

Genes (25):
- Akr1a1 (aldo-keto reductase family 1, member A1)
- Alpl (alkaline phosphatase, liver/bone/kidney)
- Col1a1 (collagen, type I, alpha 1)
- Col1a2 (collagen, type I, alpha 2)
- Creb3l1 (cAMP responsive element binding protein 3-like 1)
- Csf1 (colony stimulating factor 1 (macrophage))
- Csf1r (colony stimulating factor 1 receptor)
- Ctsk (cathepsin K)
- Fam20c (FAM20C, golgi associated secretory pathway kinase)
- Fgf23 (fibroblast growth factor 23)
- Fgfr3 (fibroblast growth factor receptor 3)
- Glrb (glycine receptor, beta subunit)
- GULOP
- Hax1 (HCLS1 associated X-1)
- Id1 (inhibitor of DNA binding 1, HLH protein)
- Lrp5 (low density lipoprotein receptor-related protein 5)
- Myog (myogenin)
- Phf20 (PHD finger protein 20)
- Phospho1 (phosphatase, orphan 1)
- Ppib (peptidylprolyl isomerase B)
- Slc38a10 (solute carrier family 38, member 10)
- Tent5a (terminal nucleotidyltransferase 5A)
- Tnfrsf11b (tumor necrosis factor receptor superfamily, member 11b (osteoprotegerin))
- Uros (uroporphyrinogen III synthase)
- Zmpste24 (zinc metallopeptidase, STE24)
